# PMC7566571-supp 075176.120 Supplemental Tables.xlsx-Supplemental Table S9-Down In OE HAC And Up In KO Mice 2

Organism: Homo sapiens
Source: Enrichr library Rummagene signatures
Set type: gene sets mined from supplementary tables of open-access papers
Resource: https://rummagene.com/

Labelled up (25):
- AKAP11 (A-kinase anchoring protein 11)
- BMPR2 (bone morphogenetic protein receptor type 2)
- CDKN1A (cyclin dependent kinase inhibitor 1A)
- CPEB2 (cytoplasmic polyadenylation element binding protein 2)
- EDC4 (enhancer of mRNA decapping 4)
- G0S2 (G0/G1 switch 2)
- IFI35 (interferon induced protein 35)
- IQGAP1 (IQ motif containing GTPase activating protein 1)
- IRAK2 (interleukin 1 receptor associated kinase 2)
- IRAK3 (interleukin 1 receptor associated kinase 3)
- KLHL24 (kelch like family member 24)
- MGAT2 (alpha-1,6-mannosyl-glycoprotein 2-beta-N-acetylglucosaminyltransferase)
- MYADM (myeloid associated differentiation marker)
- NOS2 (nitric oxide synthase 2)
- PARP12 (poly(ADP-ribose) polymerase family member 12)
- PDE4B (phosphodiesterase 4B)
- PLSCR1 (phospholipid scramblase 1)
- PTGES (prostaglandin E synthase)
- RIOK3 (RIO kinase 3)
- RNF213 (ring finger protein 213)
- SEMA4B (semaphorin 4B)
- SLC20A2 (solute carrier family 20 member 2)
- SPRED1 (sprouty related EVH1 domain containing 1)
- TMBIM1 (transmembrane BAX inhibitor motif containing 1)
- ZNFX1 (zinc finger NFX1-type containing 1)

Study: PMC7566571
